PMC3143653__F6
Homo sapiens, Harmonizome dataset PFOCR Pathway Figure Associations 2024

Ingenuity pathway analysis of PKCAlpha-CT regulated, MEF2-targetted cardiac mRNAs (Pathway Figure Optical Character Recognition, )

Study: PMC3143653
Link: https://pfocr.wikipathways.org/figures/PMC3143653__F6.html
Set type: pathway
Association: protein-pathway associations extracted from figures in published literature
Measurement: association by literature curation

Genes (15):
- CEBPB (CCAAT enhancer binding protein beta)
- TNF (tumor necrosis factor)
- IL4 (interleukin 4)
- SPRR1A (small proline rich protein 1A)
- AIP (AHR interacting HSP90 co-chaperone)
- TNS1 (tensin 1)
- ENO2 (enolase 2)
- TGFB2 (transforming growth factor beta 2)
- KIF6 (kinesin family member 6)
- SYK (spleen associated tyrosine kinase)
- TP53 (tumor protein p53)
- LAT2 (linker for activation of T cells family member 2)
- PPARG (peroxisome proliferator activated receptor gamma)
- IL13 (interleukin 13)
- ATF3 (activating transcription factor 3)
